GO term: sperm flagellum
Species: Canis lupus familiaris
Database: Gene Ontology annotations
Description: A microtubule-based flagellum (or cilium) that is part of a sperm, a mature male germ cell that develops from a spermatid.
Identifier: GO:0036126
Synonyms: sperm cilium; sperm tail
Parent terms: is a 9+2 motile cilium
Child terms with annotated genes: outer dense fiber (3); sperm fibrous sheath (7); sperm midpiece (46); sperm annulus (4); sperm principal piece (43); sperm end piece (20)
Aspect: cellular component
Evidence codes: IBA biological aspect of ancestor; IEA electronic annotation; ISS sequence or structural similarity

Genes annotated directly (7):
- CFAP20 (cilia and flagella associated protein 20): is active in, IBA; IEA
- TEKT3 (tektin 3): is active in, IBA; IEA | located in, IEA
- SPACA9 (sperm acrosome associated 9): is active in, IBA; IEA | located in, IEA
- TEKT1 (tektin 1): is active in, IEA; ISS
- RPGR (retinitis pigmentosa GTPase regulator): located in, ISS
- PRKACA (protein kinase cAMP-activated catalytic subunit alpha): located in, IEA; ISS
- TMEM217 (transmembrane protein 217): part of, IEA

Genes annotated directly: is active in, IBA (4):
- DNAH8 (dynein axonemal heavy chain 8)
- DRC4 (dynein regulatory complex subunit 4)
- ODF1 (outer dense fiber of sperm tails 1)
- TXNDC2 (thioredoxin domain containing 2)

Genes annotated directly: located in, IEA (53):
A0A8I3MY17, A0A8I3P6E3, A0A8I3PRP0, AK8, AKAP3, ATP1B1, ATP2B4, BBOF1, CATSPER1, CCDC146, CCDC181, CCR6, CLXN, DCDC2C, DNAH12, DNAH14, DNAH17, DNAH2, DNAH3, DNAH6, DNAH7, DNAH9, DNAI1, DNAI2, DNAJB13,
DRC3, DRC5, DYNLT4, HVCN1, HYDIN, IFT27, KCNU1, KIF9, LDHC, LOC476445, LRRC23, LRRC46, MNS1, MROH2B, NME5, NME8, RSPH9, SPAG16, SPATA19, SPEF2, TACR1, TACR2, TEKT4, TPPP2, TSSK4,
TTC29, WBP2NL, ZMYND12

Genes annotated directly: is active in, IEA (33):
SPMIP8, CFAP276, SPMIP9, NME7, PACRG, SPMIP11, CFAP95, CFAP107, SPMIP10, CFAP52, AKAP4, PIERCE2, TSSK3, SPMIP6, DRC1, CFAP210, ODAD3, ENKUR, CFAP90, CFAP77, DUSP21, EFHB, RIBC1, TEKTIP1, CIMIP2C,
CIMIP2A, CFAP161, TEKTL1, RIBC2, TUBB4B, CLPSL2, EFHC2, TSSK6

Genes annotated directly: is active in, IBA | located in, IEA (22):
CFAP251, SPATA3, TTLL3, DNAH1, CFAP65, QRICH2, TCP11, TTLL8, LOC119868914, LOC609833, C11orf42, ABHD2, LYZL4, LOC480492, SPACA5, SAXO2, SPACA3, CST11, DRC9, TEKT5, SAXO1, CFAP61

Further genes annotated to more specific terms (50):
- IFT81 (intraflagellar transport 81)
- CABS1 (calcium binding protein, spermatid associated 1)
- CD52 (CD52 molecule)
- DRC8 (dynein regulatory complex subunit 8)
- CIMAP1A (ciliary microtubule associated protein 1A)
- VPS13A (vacuolar protein sorting 13 homolog A)
- CATSPERH (catsper channel auxiliary subunit eta)
- TUBB3 (tubulin beta 3 class III)
- CABYR (calcium binding tyrosine phosphorylation regulated)
- CFAP69 (cilia and flagella associated protein 69)
- CATSPERZ (catsper channel auxiliary subunit zeta)
- GABARAP (GABA type A receptor-associated protein)
- A0A8I3RYS9
- CETN1 (centrin 1)
- PFKM (phosphofructokinase, muscle)
- WDR19 (WD repeat domain 19)
- CATSPERE (catsper channel auxiliary subunit epsilon)
- SEPTIN7 (septin 7)
- CATSPERT (catsper channel auxiliary subunit tau)
- TOMM20 (translocase of outer mitochondrial membrane 20)
- PGK2 (phosphoglycerate kinase 2)
- RHO (rhodopsin)
- UNC119B (unc-119 lipid binding chaperone B)
- SPATA7 (spermatogenesis associated 7)
- CATSPER3 (cation channel sperm associated 3)
- FSIP2 (fibrous sheath interacting protein 2)
- TUBB1 (tubulin beta 1 class VI)
- IL4I1 (interleukin 4 induced 1)
- A0A8I3PT12
- LOC100686569 (proteasome subunit alpha type-6-like)
- CATSPER2 (cation channel sperm associated 2)
- FSCB (fibrous sheath CABYR binding protein)
- SEPTIN12 (septin 12)
- RAP1A (RAP1A, member of RAS oncogene family)
- TUBB4A (tubulin beta 4A class IVa)
- IFT172 (intraflagellar transport 172)
- TACR3 (tachykinin receptor 3)
- SPAG6 (sperm associated antigen 6)
- ODAD1 (outer dynein arm docking complex subunit 1)
- SPA17 (sperm autoantigenic protein 17)
- TMEM232 (transmembrane protein 232)
- GK2 (glycerol kinase 2)
- CATSPERG (cation channel sperm associated auxiliary subunit gamma)
- CATSPER4 (cation channel sperm associated 4)
- SLC26A8 (solute carrier family 26 member 8)
- TBC1D21 (TBC1 domain family member 21)
- EFCAB9 (EF-hand calcium binding domain 9)
- NHERF1 (NHERF family PDZ scaffold protein 1)
- AK7 (adenylate kinase 7)
- SLC9B2 (solute carrier family 9 member B2)
